tgfb1b
Danio rerio, FishEnrichr library GO Biological Process 2018

Set type: genes annotated to a Gene Ontology biological process

Genes (29):
cxcl8a, cbx6b, fosab, smarcd1, hif1ab, rps29, mbd3b, mbd6, dlc, sf3b1, rbbp7, ephx2, notch3, hdac7a, prdm12b, tnnt2a, angptl1a, brd8b, jag1a, smarcd2, suv39h1b, tgfbr2b, crebbpa, wnt9a, tgfb1a,
ak2, dld, mib1, cnr2
